GO term: susceptibility to T cell mediated cytotoxicity
Species: Rattus norvegicus
Database: Gene Ontology annotations
Description: The process of causing a cell to become susceptible to T cell mediated cytotoxicity.
Identifier: GO:0060370
Parent terms: is a positive regulation of T cell mediated cytotoxicity
Aspect: biological process
Evidence codes: ISO sequence orthology

Genes annotated directly (2):
- Nectin2 (nectin cell adhesion molecule 2): involved in, ISO
- Pvr (PVR cell adhesion molecule): involved in, ISO
